MAST syndrome
Rattus norvegicus, Alliance of Genome Resources disease annotations

A hereditary spastic paraplegia associated with dementia.

Identifier: DOID:0060245
Synonyms: autosomal recessive spastic paraplegia 21; autosomal recessive spastic paraplegia type 21; hereditary spastic paraplegia 21; SPG21
Parent terms: is a dementia; is a syndrome; is a hereditary spastic paraplegia
Evidence codes: IEA electronic annotation

Associated genes (1):
- Spg21 (SPG21 abhydrolase domain containing, maspardin): implicated via orthology, IEA based on SPG21 (Hsa), Spg21 (Mmu)
